Organism: Mus musculus
Source: miEAA, miRTarBase mature

microRNAs (3):
- mmu-miR-181a-5p
- mmu-miR-297a-5p
- mmu-miR-24-3p

microRNA set: Wdr13
